Gene list: PMC10121712-41467 2023 37437 MOESM21 ESM.xlsx-PAM-Down
Species: Homo sapiens
Database: Enrichr library Rummagene signatures
Study: PMC10121712
Set type: gene sets mined from supplementary tables of open-access papers
Resource: https://rummagene.com/

Labelled down (21):
BTG2, SRGN, SELPLG, LRRC3, LARS2, TXNIP, IFITM3, LBR, IFITM2, TMEM119, CEBPB, CYBB, TMSB4X, MRC1, CTSH, TSC22D3, ALOX5AP, B2M, LY6E, CST3, CTSS
